Set: hematological
Species: Homo sapiens
Database: Harmonizome dataset GAD High Level Gene-Disease Associations
Set type: disease
Association: gene-disease associations curated from genetic association studies
Measurement: genetic association by data aggregation from genome-wide association and other genetic association studies

Genes (1034):
HFE, HBB, F5, F2, MTHFR, HBS1L, F8, UGT1A1, HLA-DRB1, TMPRSS6, HBA1, HLA-B, JAK2, HLA-A, PTPRD, HLA-DQB1, TNF, F7, ABO, ITGB3, MYB, FGB, SPG7, NRG3, F9,
G6PD, BCL11A, ITGA2, TF, NELL1, CHST9, GP1BA, SLC30A8, CSMD1, SERPINE1, SORBS1, TFR2, CYP2C9, HBG2, VWF, ANXA1, PITRM1, GSTM1, HPCAL1, GPC6, HK1, PROCR, CTLA4, NOS3, UTRN,
PTGS2, PRLR, VDR, CCR6, PIK3C3, GSTT1, SLC17A1, ANAPC4, ERG, GADD45G, IL10, F12, KLHL4, HLA-C, F13A1, PPFIBP2, CTNND2, COL22A1, USH2A, SGCG, SGCZ, NUDT12, RWDD3, AKT3, ADAMTS9,
ARHGEF3, LY86, ERBB4, TBX3, CNTN4, CCND3, ITGA2B, FGA, IL1B, WDR7, HBE1, HP, ACE, IFNG, ICAM1, TFRC, UGT1A8, UGT1A9, UGT1A4, UGT1A6, UGT1A7, UGT1A3, TRA, MBL2, IRF1,
FCGR2A, PRKCE, ESR2, CCR5, TTK, UGT1A10, ALX4, FGG, EXT2, THBD, CDH11, CDH12, OR10J1, HAMP, CITED2, HS3ST1, ME3, CSF3R, SLC24A3, GPR141, MTRR, GRIK2, LPP, DGKB, RYR2,
PRDM16, CR1, SLCO1B1, ROBO2, TNFSF11, DPYD, MEF2C, TERT, QKI, BABAM2, ZDHHC14, PRKAG2, ELAVL2, COL1A1, PLEKHA4, PLCB4, IL1R2, PHTF2, SERPINA1, L3MBTL2, CYP2C8, UBN1, SELP, PTPN11, ADRA2A,
PLA2G6, SPTA1, GLDC, CYP2D6, PDHA2, SLC23A2, SLC4A1, KCNA10, TRAPPC8, SORCS3, NEDD1, P2RY12, DAB2, DAB1, MRAS, CD53, HPD, CYP1A2, SYNE1, GP9, EDN1, DMD, IL4R, GP1BB, APOE,
SLC40A1, CPZ, ELANE, MCF2, PDGFRA, F2R, TSN, DLG2, CYP2C19, SLC8A1, FHIT, KCNH8, GSTP1, SLC22A5, GRIP1, CDYL2, XPO4, FCGR3A, GRM7, HRG, VKORC1, ANK1, UBASH3A, SLC22A4, NRXN1,
DPYSL2, BMP2, RHD, HJV, PCDH7, ARSB, TGFB1, ASPH, UST, ATXN2, PNMA2, EHD3, NXPH1, PRICKLE1, BYSL, CDH9, PVT1, CAMK4, SMOC2, FRAS1, CAPN13, PTPRM, PDE9A, AGT, CLGN,
IL6, GUCY1A2, ARHGAP15, CNTN5, NDN, TBC1D2, HS2ST1, BAALC, GCK, TPP2, DPP6, KCNQ3, KCNQ1, LDB2, NFASC, MEGF10, SPATS1, ITGA1, DLGAP1, CCDC175, SCHIP1, PDE11A, WNT3, PACRG, MRPS35P1,
ELAC2, BCL6, DAOA, ADGRL2, CEP128, RGS2, HMBS, H1-6, ATP10A, NR5A2, HNMT, DMRT1, PTPN22, FSHR, CDCA7, SPRED2, GALNS, NFATC1, PCDH10, NRIP1, RPS26, RPS24, IL33R, ZFPM2, KLF7,
KLF6, DUOX1, CYP1A1, DGCR5, NOX3, MAT2B, GRB14, PSMD3, MRPL51P1, FNDC1, ATP6V0A4, ZNF365, APOB, FBXO33, CHN2, HS3ST2, TAF1, ALAD, IL12B, PDGFRL, SYCN, AGR2, AK3, CDH2, ADGRF5,
PPEF2, GHR, MMP3, MMP1, NPAS3, NPAS2, TFAM, KCNJ15, NOS2, BCAS3, BNIP3L, GALNT13, PPL, PTBP2, NCAM2, CCNH, SERPINC1, NLRP3, CD109, SNX10, CD36, ORMDL3, NFE2, TRAF5, ST8SIA4,
ST8SIA2, VEGFC, TSPEAR, SLC10A2, BSPRY, DSCAM, ABCA1, SNTG2, BMP4, TTC6, MPO, DAAM2, IL6R, ICOS, LGI1, CHL1, DCP1B, SERPINF2, KCNIP4, TPM4, TPM1, MIA2, GCKR, SEMA5A, MYOM2,
GYPC, GRIA1, OLFM1, SLC16A7, CACNA1I, CACNA1C, KCNJ1, KCNJ6, OSBPL6, TCF7L1, TERC, CASP3, SOX11, C4A, HGF, JRKL, GCDH, PRICKLE2, BTN1A1, EFNA5, SQOR, ARHGEF7, TNFRSF13B, ALK, SOX5,
ABCC4, ABCC6, P2RY1, HBA2, AFDN, NKX2-5, FIGN, IRF2, FNTB, DAO, THPO, SMARCA4, TRHDE, CYP3A4, STXBP6, CDK6, IL4, DPP10, LEF1, ESR1, SEMA3A, SEMA3C, SLC12A7, ATP5PB, TOPBP1,
EXOC3L4, BAK1, C7, IL1RN, MGLL, FASLG, ASIC2, PCCA, CARMIL1, ATP6V1G3, SCAMP2, NOSTRIN, TRIM38, PROX1, ADD2, ADD1, AHCYL1, PARVB, AVPR1A, RAG1, SPMAP2, MTR, HBG1, CPS1, BET1L,
SLC7A11, TRHR, ITGAV, SEZ6L, B3GAT2, PTPN14, SUGCT, SLC17A3, ADRA2C, SYT1, MAP10, EPB41L2, LMX1A, PCSK2, CCNA1, MPHOSPH6, ASTN2, XRCC1, MEIS2, KCNA5, LHPP, BCL2, CLMP, HLA-G, RIN3,
RIN2, WWOX, FAIM2, COX5A, FOXF1, SLA, NOTCH4, H6PD, STOM, GPC5, SSX2IP, MYH7B, PAM, THRB, DCC, FLRT2, RGS5, GTF2H1, FBN3, PGR, FANCC, FANCA, TYMS, AFF2, PDGFC,
VAV3, VAV2, CRHBP, NRP2, PROS1, FGF1, PDE7A, EPHA7, CYP3A5, SULT1E1, SLC4A4, KCMF1, ITGB6, MAP3K20, RNASEH2A, MAOB, SNCAIP, ABCB1, KCNV1, IFNB1, LRP1, LRP4, HLA-DOA, STIM2, MAP2,
DMRTA1, ANKMY1, TBX1, CHRNA9, GDAP1, MDGA2, SLCO1A2, MAD2L1, KRTAP17-1, PROK2, SFRP5, CRACD, EMILIN1, DOCK2, CPVL, AP2B1, PCDH15, IL18, ZNF140, SOD2, CR1L, SORCS1, SORCS2, CCDC180, DRD2,
ODF1, SEL1L, VHL, SGPL1, NREP, RFC1, ERCC1, ERCC2, ERCC4, PGK2, CDH10, SLC11A1, CD5L, CTBP2, GAR1, EEA1, CAMTA1, RPL5, FEN1, ITM2A, LHFPL2, POU1F1, F11, RTBDN, RAB22A,
SALL3, PCP4, DKC1, LAPTM4B, TSLP, RAD51B, CACNA2D1, KLHL1, TNXB, SYNE2, KRT38, STK10, KCNMA1, PLXNC1, GRTP1, HDAC9, PLA2R1, CTNNA3, GP5, GP6, MAN2A1, SYN3, UBE2L3, PLAU, MYO3B,
F10, KERA, CLIC5, SBDS, BRD3, ABCG2, KCNK5, KCNK6, GNA13, PALMD, ITGBL1, NPPA, DACT1, PRF1, FOXP1, NSD1, STAB2, ZHX2, ZP1, DEK, MANEA, HTR2A, GBA3, NHERF1, PKLR,
COL11A1, ONECUT2, ACVR2A, CYBA, RORC, KPNA4, TAF3, HMOX1, ARFGEF3, VAPA, ZFP64, ZWINT, PRKG1, TRIM21, NTSR1, ABHD5, TULP3, IFI16, ABCA12, ABCA13, CDH8, POU3F1, EPO, PSORS1C1, HLA-E,
TPK1, STARD13, BLVRA, STARD4, CARD11, VCAM1, CYP2J2, AQP1, NOS1, LCP2, PDE5A, ITPK1, COL5A2, LAMP2, ALDH2, TRPM3, CD86, CACNA2D3, TMEM121B, ANKRD7, ANKRD9, DLG1, CHAF1A, FOXP3, MYCN,
C4BPA, C4BPB, ADRA1D, BPIFC, DNAJB6, GRIK1, GRIK3, GRIK4, ANXA3, ANXA5, HUNK, SLC19A2, SLC19A1, RPL35A, MMP16, MMP12, TCN2, EGLN3, RP1, WNT9A, CALD1, UCHL3, LPL, DKK2, SLC25A21,
GPD2, NRG1, OTX2, SSPN, IRX3, APOA5, XPO7, AMPD1, ADAMTS16, GALT, FCGR3B, CD22, GALNT17, GRM1, AMELX, CDKAL1, FLT4, ITPA, MAP3K8, MAP3K7, IL23R, SGCD, LEP, VEGFA, VEGFB,
EPHB3, EPHB1, KRTAP16-1, SPAG1, TENM2, TENM1, TENM4, ARHGEF28, CBL, PRDM2, RXRA, ABCA4, ZNF268, ITIH1, SPTB, MAP2K4, PSMF1, LDHC, ETV6, SDK1, SDK2, XPA, HMG20A, NRXN3, PBX2,
CHD1L, SMAD4, TERF2, TERF1, MPL, ADH4, GRIN2A, NOVA1, BRF1, BFSP1, HLA-DRB3, FN1, GNAL, HBD, LGR6, SHB, SHH, PHEX, MAGED1, TRIM44, PFDN4, PDE4DIP, CRIPT, MCC, RLN2,
CPB2, AOX1, CUBN, KCNIP1, RPS6KA2, GLRA2, NQO2, NQO1, TPMT, TDRKH, EIF4G3, PLPP3, SLC2A13, WRNIP1, EPS8, TRPV4, CXCL2, UBE2H, FMN2, H2BC1, H2BC4, H2BC11, FBLN2, TGFB2, VAMP4,
MID1, PIBF1, TNFSF13, MAN1B1, LBH, FABP4, GRIA2, EP300, HLA-DPB1, TUBB1, ESRRB, GDNF, EPHX1, CSMD3, HIF1A, KCNJ2, CRMP1, TEC, TKTL1, FOXI1, CLSTN2, CCL1, CCL5, NME7, SQSTM1,
WTAP, NRAS, ATXN1, LEPR, RNPS1, TRPC6, SPRY4, NOD2, TCF7L2, LAMC3, ACVR1C, SOX18, SOX17, IER5, ELMO1, RAB14, GFRA1, NBEA, DACH2, CD164, TSG101, ADRB2, TRIM16, PPARGC1A, UMPS,
CYP2E1, LRRTM1, EPAS1, LMAN1, BPGM, ADGRE3, NPM1, SCG2, SCGN, BNIP1, USP25, USP24, CDH4, SLC6A1, SLC6A5, SPOCK3, TRPS1, NR3C2, SEC23IP, NYAP2, ZNF10, SELPLG, TGFBR3, INHBA, AGTR2,
AGTR1, CDA, TIMM23, LDHA, RNF17, COL4A4, COL4A1, MCF2L, MCM10, LHCGR, MYT1L, FOXL1, SMOC1, HABP2, ELAC1, CMKLR2, NHP2, PCLO, DNAJC6, NRN1, BAX, BAD, ATP6V1B2, ANGPT2, ANGPT1,
HAAO, TAS2R38, ZRANB1, MICAL2, CPNE4, DNMT3B, PTTG1, MTHFD1, KIAA0232, SCRG1, COX7C, CHORDC1, RPS16, RPS14, PTPRJ, KCNC4, TFPI, VIT, VEGFD, IRF5, PRKN, KIT, PPP4R1L, TNFRSF1B, TNFRSF1A,
WASL, RHOBTB1, LRP1B, PIK3CG, MAX, MAK, CD44, GAS2, GAS6, SMARCA2, FCGR2B, SP140, TAB2, TOR3A, CXCL12, ZIC3, HLA-DRA, IFNLR1, SACS, STXBP5, ICE1, PRKCH, PRKCQ, RPL11, SYK,
IL7, IL5, TLR6, TLR4, TLR9, TFEC, DGUOK, ANLN, SSBP1, BAZ2A, GZMB, PDE1C, MIF, ZAN, RUNX2, RUNX1, A2M, FAS, MRPL57P6, OPCML, ADGRB3, TOX, RASAL1, IRAG1, STK24,
MTSS1, NOP10, CCR2, CDSN, CDKN2A, S100B, GSR, ATP2B2, ATP2B4, DLC1, NR0B1, CYYR1, SAA1, PPOX, BCKDHB, C2, SRPX, IL1R1, ITPR1, HIVEP2, MINAR1, PCDH11X, IL7R, PACSIN1, GPR85,
ABCB11, PROM1, CSF3, CNTN3, CNTN1, FBXO27, POU2F1, PCCB, KDR, MYC, KL, GPM6B, GATA2, GATA3, INSIG2, F3, KAT6B, UGT2B7, SELL, CARM1, IMPG1, CMKLR1, RAB37, RAB31, PDCD6IP,
PPP2R2B, GC, FOXC1, BDKRB2, ASB2, GCA, PROZ, ADRB1, NEURL1, DECR1, GRID1, LPIN1, STMN2, RHCE, RTTN, SPRY2, MYH9, SATB1, CNNM1, COL24A1, GPR35, CAPN9, FKBP6, AK5, IGL,
GPX5, TUBGCP6, BANP, MCFD2, HPS5, PDE4B, PDE4D, ALDOA, SELE
